STK39 human kinase ARCHS4 coexpression
Homo sapiens, Enrichr library ARCHS4 Kinases Coexp

Set type: genes whose expression correlates most with the named gene across public RNA-seq samples
Resource: http://amp.pharm.mssm.edu/archs4

Genes (299):
HABP4, RP5-1187M17.10, TEX29, SORT1, ANK2, ITPRID2, ATMIN, CORO2B, GBF1, C5orf47, TAF15, PAFAH1B1, ATP2A2, ZDHHC20, DOCK1, NEFL, FAM168A, CLCN3, SPIRE1, CCDC136, TJP1, FOLH1, ARHGAP35, ZNF664, SPTAN1,
LGI3, RNF8, DKK3, DYNLL2, EVI5L, PPP3R1, CLTC, MTCL2, STRN, SCRN1, MMP15, RAD23B, DAB2IP, DLG4, MAPK3, PDP1, CNOT1, CSAD, NGEF, CTNND1, CHPF, SLC7A1, NOMO1, RIMS3, AGAP1,
SEPTIN8, LRRIQ1, HUWE1, PTPRA, DYNC1LI2, WNK1, HDGFL1, SV2B, NDFIP1, MAPK8IP1, CDC14B, SMIM13, SHC3, CREG2, HECTD1, MIB1, CCSER2, DCAF4L2, GDI1, FBXO2, CEP170B, NDRG3, ARF3, ACVR1B, SPRED2,
LINGO1, SOCS7, FAM219A, EIF4G3, SYN2, KDM1A, DYNC1H1, SLC25A23, FAT1, STAU1, DAG1, FAM199X, MTCL1, PRRC2B, RAB5B, HNRNPUL2, ARNT2, DLGAP4, ARHGEF12, MAP1A, ATN1, SEPTIN10, ABHD17C, PYGB, MYO16,
NEO1, NTSR1, PSD3, ARHGAP23, ENDOD1, GPR135, SLC8A2, RAB6B, PRNP, ADAM9, FAM171A1, CAPNS1, KBTBD11, DCAF4L1, KIF1B, FAM3C, TPPP, GIT1, PPP2R5B, NACC2, ASPHD1, ELFN2, TMEM63B, CAPRIN1, CCNY,
UBE2H, PKP4, AP2A2, MADD, ARPP19, PTPN11, ATP9A, MLEC, CLSTN3, ADD1, CLIP3, LANCL1, MAPK1, SH3D19, ZFP91, ACSL3, PTPRK, SPTBN1, GLUD1, MTSS2, NCDN, HSPA12A, KIF5C, FGFRL1, FAM131B,
SOHLH1, SLC25A31, NDRG4, PRKCZ, SCAMP5, LSM14B, VAPB, PIP4K2B, NAP1L2, CHN1, MET, AK5, CDC42BPB, AIDA, BRSK1, GIPC1, NEFH, TP53INP2, ZCCHC14, CPLX1, NOMO2, SYT2, ARHGAP32, GPC1, ANHX,
NFIX, ASPNAT, GTF2IP4, SCARB2, MYO6, MPRIP, WASL, WDR87, SH3BP4, VN1R87P, LMTK2, CDK2AP1, MICAL2, MAPK8IP3, ACACA, ARVCF, YAP1, UBQLN1, KDM3B, PPP2CB, ATP2B2, IPO7, RTN4, KCNA1, PHF24,
BPNT2, DCLK1, PPP2R2C, JPH3, BCL2L2, MTUS1, SYT11, RAPGEF5, CLIP2, RAD21, NFE2L1, ASAP2, DOCK3, ROCK2, CERS1, NBR1, CANX, DIP2B, SLK, SERINC3, QKI, FAM168B, KIF5B, RAC1, CTNND2,
MT-ND3, CAMSAP2, AP2B1, KITLG, TRIP12, ADAM22, TRIM2, PRUNE2, PTPN12, TEF, MAP4, IQCE, CERS6, YWHAG, TM9SF3, WWC1, WDFY3, CKAP5, MAP4K4, OCRL, GOLM1, ATRN, MGAT5, BRPF3, ADAM23,
CALM3, MTURN, SREBF2, PURG, AHCTF1, TRNP1, SHROOM3, GSK3B, SNPH, ATP1A3, CPNE6, HDLBP, EHF, CMTM4, FBXO45, STK24, CAMK2N1, KIF1A, AKAP12, ATP1A1, MAP7D2, DAZL, NCKAP1, CLSTN1, DNAJB2,
GNB1, GNAO1, PLPP1, MXRA7, APP, TOM1L2, ATP2B3, RALGAPB, MAL2, FAIM2, ARHGAP21, ABHD2, TCEAL4, ADORA1, KCNQ2, EPB41L1, RAB11FIP5, KLC2, DIRAS1, AKAP11, OBSL1, PITPNA, TAOK1, FMNL2
